# Large Intestine-mast Cell

Organism: Homo sapiens
Source: Enrichr library Tabula Sapiens
Set type: marker genes of a cell type
Resource: https://tabula-sapiens-portal.ds.czbiohub.org/

Genes (100):
ANXA1, AREG, B2M, CD44, DDX5, EEF1A1, EIF1, FAU, FOS, FOSB, FTH1, FTL, H3-3B, HSP90AA1, HSP90AB1, JUND, LMNA, MT-ATP6, MT-CO1, MT-CO2, MT-CO3, MT-CYB, MT-ND1, MT-ND2, MT-ND3,
MT-ND4, MT-ND5, NACA, NFKBIA, PTMA, RACK1, REL, RGS2, RPL10A, RPL11, RPL12, RPL13A, RPL14, RPL15, RPL18, RPL18A, RPL19, RPL21, RPL23A, RPL26, RPL27A, RPL28, RPL29, RPL3, RPL30,
RPL32, RPL34, RPL35, RPL35A, RPL36, RPL36AL, RPL37, RPL37A, RPL38, RPL39, RPL41, RPL5, RPL6, RPL7A, RPL8, RPL9, RPLP1, RPLP2, RPS11, RPS13, RPS14, RPS15, RPS15A, RPS16, RPS18,
RPS19, RPS2, RPS20, RPS21, RPS23, RPS24, RPS25, RPS27, RPS27A, RPS28, RPS29, RPS3, RPS3A, RPS4X, RPS5, RPS6, RPS7, RPS8, SRGN, TMSB4X, TNFAIP3, TPSAB1, TPT1, TSC22D3, VIM
